PSMD13
Homo sapiens, miEAA, NPInter mature

microRNAs (49):
- hsa-miR-10b-3p
- hsa-miR-1178-3p
- hsa-miR-1243
- hsa-miR-127-3p
- hsa-miR-1303
- hsa-miR-136-3p
- hsa-miR-152-3p
- hsa-miR-154-3p
- hsa-miR-183-3p
- hsa-miR-185-3p
- hsa-miR-186-3p
- hsa-miR-1912-3p
- hsa-miR-199a-5p
- hsa-miR-199b-5p
- hsa-miR-2053
- hsa-miR-23a-3p
- hsa-miR-299-3p
- hsa-miR-29b-2-5p
- hsa-miR-300
- hsa-miR-302f
- hsa-miR-3065-3p
- hsa-miR-31-3p
- hsa-miR-3189-3p
- hsa-miR-3192-5p
- hsa-miR-330-3p
- hsa-miR-335-3p
- hsa-miR-342-3p
- hsa-miR-34c-3p
- hsa-miR-376a-3p
- hsa-miR-376b-3p
- hsa-miR-377-3p
- hsa-miR-4254
- hsa-miR-4306
- hsa-miR-4782-5p
- hsa-miR-487a-3p
- hsa-miR-492
- hsa-miR-493-3p
- hsa-miR-505-3p
- hsa-miR-513a-3p
- hsa-miR-516b-3p
- hsa-miR-539-3p
- hsa-miR-548d-3p
- hsa-miR-551b-3p
- hsa-miR-573
- hsa-miR-590-3p
- hsa-miR-615-3p
- hsa-miR-620
- hsa-miR-635
- hsa-miR-93-3p
